Gene group: Glutathione peroxidase family (GPX)
Species: Homo sapiens
Database: HGNC gene groups
Description: Glutathione peroxidases are enzymes that catalyse the reduction of H2O2 or organic hydroperoxides to water or the corresponding alcohols, typically in a glutathione-dependent manner. Five family members (GPX1-4, GPX6) are selenoproteins with a selenocysteine residue at the active site while the other three (GPX5, 7-8) have a cysteine residue at the active site. References: PMID:23201771.
Identifier: HGNC group 3475

Members (8):
- GPX7 (glutathione peroxidase 7)
- GPX2 (glutathione peroxidase 2)
- GPX6 (glutathione peroxidase 6)
- GPX4 (glutathione peroxidase 4)
- GPX1 (glutathione peroxidase 1)
- GPX3 (glutathione peroxidase 3)
- GPX8 (glutathione peroxidase 8 (putative))
- GPX5 (glutathione peroxidase 5)
